GPANK1 (Homo sapiens): relations recorded in curated interaction databases

GPANK1 interacts with ABI2 (IntAct/BioGRID) [PMID 32296183]; AKAP8L (IntAct/BioGRID) [PMID 32296183]; ALOX12B (IntAct/BioGRID) [PMID 26186194, 28514442, 33961781]; ANAPC11 (IntAct/BioGRID) [PMID 32296183]; AP1B1 (IntAct/BioGRID) [PMID 32296183]; AP2B1 (IntAct/BioGRID) [PMID 32296183]; APP (BioGRID) [PMID 21244100, 21832049]; BAG4 (IntAct/BioGRID) [PMID 32296183]; C1QTNF2 (IntAct/BioGRID) [PMID 32296183]; CADPS (BioGRID) [PMID 32296183]; CCDC184 (IntAct/BioGRID) [PMID 25416956, 32296183]; CCDC33 (BioGRID) [PMID 32296183]; CCDC85B (IntAct/BioGRID/HPRD) [PMID 16189514]; CEACAM6 (IntAct/BioGRID) [PMID 32296183]; CIMIP2B (IntAct/BioGRID) [PMID 32296183]; CUL4B (BioGRID) [PMID 30945288]; CYSRT1 (IntAct/BioGRID) [PMID 32296183]; DDI1 (IntAct/BioGRID) [PMID 32296183]; DHX15 (IntAct/BioGRID) [PMID 32296183]; DISC1 (IntAct/BioGRID) [PMID 32296183]; ECM1 (IntAct/BioGRID) [PMID 32296183]; EFS (IntAct/BioGRID) [PMID 32296183]; FTO (IntAct/BioGRID) [PMID 32296183]; GOLGA2 (IntAct/BioGRID) [PMID 25416956, 31515488]; GOLGA6L9 (IntAct/BioGRID) [PMID 32296183].
GPANK1 interacts with GPRASP3 (IntAct/BioGRID) [PMID 32296183]; GRB2 (IntAct/BioGRID) [PMID 18230642, 18624398]; HDGFL3 (IntAct/BioGRID) [PMID 28514442]; HNF4A (BIND) [PMID 14988562]; HNRNPH1 (IntAct/BioGRID) [PMID 32296183]; HOMEZ (BioGRID) [PMID 32296183]; HSF2BP (IntAct/BioGRID) [PMID 32296183]; HSPB1 (IntAct) [PMID 32814053]; HYI (BioGRID) [PMID 32296183]; IL37 (IntAct/BioGRID) [PMID 28514442]; INKA1 (IntAct/BioGRID) [PMID 32296183]; INSC (IntAct/BioGRID) [PMID 32296183]; KANK2 (IntAct/BioGRID) [PMID 32296183]; KATNBL1 (IntAct/BioGRID) [PMID 32296183]; KCTD9 (IntAct/BioGRID) [PMID 32296183]; KIF1B (IntAct) [PMID 32814053]; KPRP (IntAct/BioGRID) [PMID 28514442]; KRT75 (IntAct/BioGRID) [PMID 32296183]; KRTAP10-8 (IntAct/BioGRID) [PMID 32296183]; KRTAP12-2 (IntAct/BioGRID) [PMID 32296183]; KRTAP13-3 (IntAct/BioGRID) [PMID 32296183]; KRTAP19-5 (IntAct/BioGRID) [PMID 32296183]; KRTAP19-6 (IntAct/BioGRID) [PMID 32296183]; LDOC1 (IntAct/BioGRID) [PMID 32296183]; LIG4 (BioGRID) [PMID 22990118].
GPANK1 interacts with LZTS2 (IntAct/BioGRID) [PMID 21516116, 32296183]; MAGED1 (IntAct/BioGRID) [PMID 32296183]; MAGOHB (IntAct/BioGRID) [PMID 32296183]; MDFI (IntAct/BioGRID) [PMID 32296183]; MEOX1 (IntAct/BioGRID) [PMID 32296183]; MEOX2 (BioGRID) [PMID 32296183]; METTL27 (IntAct/BioGRID) [PMID 32296183]; METTL6 (IntAct/BioGRID) [PMID 32296183]; MID2 (IntAct/BioGRID) [PMID 32296183]; MMS19 (BioGRID) [PMID 22678362]; MORN3 (IntAct/BioGRID) [PMID 32296183]; NADSYN1 (IntAct/BioGRID) [PMID 32296183]; NFKBID (IntAct/BioGRID) [PMID 32296183]; NR1H3 (IntAct/BioGRID) [PMID 32296183]; NUTM1 (BioGRID) [PMID 32296183]; OIP5 (IntAct/BioGRID) [PMID 32296183]; OPTN (IntAct) [PMID 32814053]; PATZ1 (IntAct/BioGRID) [PMID 32296183]; PAX6 (IntAct/BioGRID) [PMID 32296183]; PBX4 (IntAct/BioGRID) [PMID 32296183]; PFDN5 (IntAct/BioGRID) [PMID 32296183]; PLAAT1 (IntAct/BioGRID) [PMID 32296183]; PNMA1 (IntAct/BioGRID) [PMID 25416956, 31515488]; PPARA (BioGRID) [PMID 32296183]; PPP4C (IntAct/BioGRID) [PMID 32296183].
GPANK1 interacts with PRDM6 (IntAct/BioGRID) [PMID 32296183]; PTH1R (IntAct/BioGRID) [PMID 32296183]; RIMBP3 (IntAct) [PMID 32296183]; RIMBP3C (BioGRID) [PMID 32296183]; RNF11 (IntAct) [PMID 32814053]; RTL8C (IntAct/BioGRID) [PMID 32296183]; SORBS3 (IntAct/BioGRID) [PMID 32296183]; SPATA2 (IntAct/BioGRID) [PMID 32296183]; STMN3 (IntAct/BioGRID) [PMID 32296183]; STX5 (IntAct/BioGRID) [PMID 32296183]; TEPSIN (IntAct/BioGRID) [PMID 32296183]; TFCP2 (IntAct/BioGRID) [PMID 25416956]; TGM1 (IntAct/BioGRID) [PMID 26186194, 28514442, 33961781]; TLE5 (IntAct/BioGRID) [PMID 32296183]; TOPORS (BioGRID) [PMID 33961781]; TRAF2 (IntAct/BioGRID) [PMID 32296183]; TRAPPC2L (IntAct/BioGRID) [PMID 32296183]; TRIM23 (IntAct/BioGRID) [PMID 25416956, 30886144, 31515488, 32296183]; TRIM27 (IntAct/BioGRID) [PMID 25416956, 31515488, 32296183]; TSC1 (IntAct/BioGRID) [PMID 32296183]; TTC19 (IntAct/BioGRID) [PMID 26186194, 28514442, 32296183, 33961781]; TTC23 (IntAct/BioGRID) [PMID 32296183]; UBR3 (BioGRID) [PMID 33961781]; VBP1 (IntAct/BioGRID) [PMID 32296183]; VHL (BioGRID) [PMID 35205757].
GPANK1 interacts with WFS1 (IntAct) [PMID 32814053]; ZBTB16 (IntAct/BioGRID) [PMID 32296183]; ZBTB8OS (IntAct/BioGRID) [PMID 32296183]; ZMAT5 (IntAct/BioGRID) [PMID 32296183]; ZNF688 (IntAct/BioGRID) [PMID 32296183]; ZNF785 (BioGRID) [PMID 32296183]; ZRANB1 (IntAct/BioGRID) [PMID 32296183].